Gene set: regulation of protein ADP-ribosylation
Species: Homo sapiens
Database: Harmonizome dataset GO Biological Process Annotations 2023
Description: Any process that modulates the frequency, rate or extent of protein ADP-ribosylation. Protein ADP-ribosylation is the transfer, from NAD, of ADP-ribose to protein amino acids. (Gene Ontology, GO_0010835)
Link: http://amigo.geneontology.org/amigo/term/GO_0010835
Set type: biological process
Association: gene-biological process associations from curated gene annotations
Measurement: association by literature curation

Genes (9):
BANF1, HPF1, KAT2B, LOC101929977, PNKP, PUM3, SPINDOC, TINF2, XRCC1
